induction of bacterial agglutination
Drosophila melanogaster, Gene Ontology annotations

Any process in which infecting bacteria are clumped together by a host organism.

Identifier: GO:0043152
Parent terms: is a antibacterial humoral response
Aspect: biological process
Evidence codes: IDA direct assay; ISS sequence or structural similarity

Genes annotated directly (3):
- CG43055 (uncharacterized protein): involved in, ISS
- lectin-24A (lectin-24A): involved in, ISS
- Lectin-galC1 (Galactose-specific C-type lectin): involved in, IDA PMID:16475980
